West Nile virus: curated Gene Ontology annotations
Source: UniProt-GOA
Evidence codes: EXP inferred from experiment; IDA direct assay; IMP mutant phenotype; IPI physical interaction; ISS sequence or structural similarity

ATP hydrolysis activity (molecular function, GO:0016887)
- P06935 (Genome polyprotein): enables, ISS

DNA binding (molecular function, GO:0003677)
- P06935: enables, IMP PMID:18033802

DNA/DNA annealing activity (molecular function, GO:1990814)
- P06935: enables, IMP PMID:18033802

RNA binding (molecular function, GO:0003723)
- P06935: enables, IDA PMID:18033802; enables, IMP PMID:18033802

RNA folding chaperone (molecular function, GO:0140691)
- P06935: enables, IDA PMID:18033802

RNA strand annealing activity (molecular function, GO:0033592)
- P06935: enables, IMP PMID:18033802

exogenous protein binding (molecular function, GO:0140272)
- P06935: enables, IDA (has input UniProtKB:Q6P1J9) PMID:30550790; enables, IDA (has input UniProtKB:Q8WVC0) PMID:30550790; enables, IDA (has input UniProtKB:Q8N7H5) PMID:30550790

methyltransferase cap1 activity (molecular function, GO:0004483)
- P06935: enables, IDA PMID:17267492

peptidase activity (molecular function, GO:0008233)
- P06935: enables, IDA PMID:23291011

protein binding (molecular function, GO:0005515)
- P06935: enables, IPI with UniProtKB:P05106 PMID:16275649; enables, IPI with UniProtKB:Q17NZ6 PMID:20797779

RNA 5'-cap (guanine-N7)-methylation (biological process, GO:0106005)
- P06935: involved in, IDA PMID:17267492

RNA stabilization (biological process, GO:0043489)
- P06935: involved in, IMP PMID:18033802

clathrin-dependent endocytosis of virus by host cell (biological process, GO:0075512)
- P06935: involved in, IDA PMID:15367621

positive regulation of viral genome replication (biological process, GO:0045070)
- P06935: involved in, IMP PMID:22553322

symbiont-mediated suppression of host apoptosis (biological process, GO:0033668)
- P06935: involved in, IDA PMID:23115297

cytoplasmic viral factory (cellular component, GO:0039714)
- P06935: located in, IDA PMID:24465392

extracellular region (cellular component, GO:0005576)
- P06935: located in, ISS

host cell cytoplasm (cellular component, GO:0030430)
- P06935: located in, EXP PMID:19889084; located in, ISS

host cell endoplasmic reticulum membrane (cellular component, GO:0044167)
- P06935: located in, ISS

host cell nucleus (cellular component, GO:0042025)
- P06935: located in, EXP PMID:16699025; located in, ISS

protein-DNA complex (cellular component, GO:0032993)
- P06935: part of, IMP PMID:18033802

ribonucleoprotein complex (cellular component, GO:1990904)
- P06935: part of, IMP PMID:18033802

virion membrane (cellular component, GO:0055036)
- P06935: located in, ISS
